Planococcus sp. L4: curated Gene Ontology annotations
Source: UniProt-GOA
Evidence codes: EXP inferred from experiment

beta-galactosidase activity (molecular function, GO:0004565)
- bgaP (Beta-galactosidase BgaP): enables, EXP PMID:17326654
